Relations of Homo sapiens PANTR1 in curated interaction databases, through Pathway Commons

PANTR1 interacts with DDX39A (BioGRID) [PMID 32393512].